Organism: Homo sapiens
Source: GTRD 20.06 (part 2 of 2)
Method: at least one ChIP-seq meta-cluster of the factor in the promoter, -1000 to +100 bp from the transcription start site

Bound genes, continued:
SCAMP3 ING4 EHHADH EXO5 TMEM208 GSDMD RNU6-1301P PEX19 ZNF696 MCCC2 ATXN2L SMU1 TCF3 HROB ZNF426 COX7A2 SAR1A DDX39B RNF216P1 NAGPA DENND4A HOXA10-AS MYNN AFF4-DT MAZ
SMUG1 NSD3 EXOSC4 ZNF324 MRPS12 TYSND1 ATP6V1G1 ENSG00000232874 AC243585.2 AANAT IFT57 BAZ1A PTPA GBF1 ZNF473-AS1 HSPA13 DUSP12 INTS5 KTI12 PARN MAK16 TCTN3 RPL10 STAT3 ODF2
ZNF280D TRIM45 GFM2 GNRHR2 LOC101927572 NTPCR YAE1 SETDB2 IRF2 PPP5D1P KIAA0825 RNU6-2 VIL1 KCTD21 ZDHHC7 TLNRD1 DAD1 ABCA11P SNORA57 TNFRSF1A SMIM26 RDH10 MROH8 SCFD2 CLPTM1
CASP7 TRA2A STIL RAD1 FAM161A SPOUT1 GDAP2 MAP3K3 ZC3H10 GIT2 SIN3A THAP11 VPS50 LSM1 NDUFB7 BLOC1S5-TXNDC5 ENSG00000260342 MED10 ENSG00000215447 LOC124900562 CFAP20DC ZNF554 GNPDA1 ZCCHC8 MIR638
POLL PACSIN2 RRP15 SNX5 AXDND1 UPF3B MIR3173 KLC4 TRMO INCENP ENSG00000234678 BPTF AP5Z1 RAD51AP1 ACTB TMCO6 TNKS TRAPPC3 PPFIA3 MRPL9 CYP51A1-AS1 SERPINI1 AGPAT4 TTC1 FAN1
SNX11 VPS25 SPPL2A MYCBP CCDC77 H2BC11 ETFA FAM222B PRPSAP1 SNORD84 TRIB1 ITGA7 HEXA-AS1 ENSG00000273299 ENSG00000260669 AP5S1 KAZN DGUOK LRRC49 RIMOC1 TMEM101 SAP30L-AS1 CCDC51 NR1H2 EIF3F
Z98752.4 RAB3GAP1 SSX2IP CPSF2 MED11 LINC02453 PRKAB2 RFESD BMS1P4-AGAP5 ANP32E FRG1HP SAXO2 AP004609.3 TMEM62 PHYKPL CDC6 GTF2A1 CSKMT TMEM263 WDR73 ZNF180 PIGH SHC4 TRAK2 METTL14-DT
GON4L SLC9B1 MMS22L REXO4 GBA1 COPS5 ANAPC1 AC008735.2 TNFSF9 ENSG00000263917 ZNF121 PABIR1 AC005908.2 ENSG00000262728 DRC4 MRPL32 RAD52 JMY PIGO ENSG00000223813 RERE ENSG00000268744 AC074044.1 LRRC74B PPAN-P2RY11
CCDC163 PRPF40B RNY4 TRIM35 DDB1 PKP2 HNRNPD EIF4A3 USP39 ENSG00000279859 RPL27A SFSWAP EMC1 SMG7 TPP1 KARS1 XPO4 RBBP4 MYG1 TMEM9 AP2S1 CYB5B VPS35 NFX1 AC009041.1
TSSK6 ZNF627 AC012313.9 UNC5B-AS1 YJU2B SP7 WIPI2 STK36 PITPNM1 HAX1 EXOC4 ZNF383 TMEM161B-DT AASDH PNO1 BTNL8 LOC124904795 AC008507.2 HARS2 MYCL RFX2 TRMT11 CLIP1 SLC60A2-DT PLK2
MCM7 LINC02363 RCC1 SIK3 PDCD6IP AC004803.1 DNAAF10 ARHGEF7 CYP46A1 KDM2A ENTPD1-AS1 MEGF11 TMEM67 AKT2 TSPAN1 CWC15 NDUFA3 ENSG00000257489 RHPN1 ENSG00000223725 NCK1 KBTBD4 PIM1 NKAPD1 NLN
RNPC3-DT UQCRQ NEDD8-MDP1 HPS5 NFKBID CLDN12 ENSG00000273432 EARS2 ZNF782 MST1 DROSHA LIN9 EIF1AY FAUP4 GRAMD2B UGP2 LIMA1 TPD52L2 TSTD2 ENSG00000263293 ALDH6A1 APTX AC124067.4 ESRRA IFNAR1
CCDC30 COP1 NUBPL MAU2 LINC01558 TMEM167A XRCC5 SLC39A6 TMEM33 MKRN2 LINC01572 PFDN6 FRMD5 ALG11 COPZ1 POLR2M EIF2D GGNBP2 TMEM231 MTMR4 ZMAT5 TJP3 PRC1 SIAH2 PSPH
GPR107 ARFRP1 SSNA1 TRMT6 ENSG00000268750 HIF1AN APLF MFF-DT ZSCAN31 DYNLT2B LDAH DNAJB2 ENSG00000272250 TM2D3 CHEK2 NUCB2 C9orf163 CENPA PAPOLG TAS1R1 SMARCAD1-DT SNRPD1 POLDIP2 ZNF143-AS1 PNPLA6
ENSG00000262587 AC084018.1 PSIP1 PPP3CB-AS1 APPBP2 DNAJB4 PIK3C2A WSB2 ENSG00000253695 ITGB3BP CAB39L UBR2 TBX6 TAF5 ENSG00000258311 SNRPB2 RTEL1-TNFRSF6B METTL14 EXOC7 PGBD1 CNEP1R1 C6orf141 LOC101926907 PEX11A APOL6
MIR548AL PIK3IP1 ENSG00000277142 ZNF628 ENSG00000232065 NOP53 EMSY-DT AC010333.3 AGTRAP CDC23 WRAP53 WDTC1 DEDD2 CCDC125 EML6 MEIS2 AFG1L TMEM214 CRNKL1 ENSG00000281348 ZNF589 ZNF440 ENSG00000270149 CENPO MFF
AL020997.2 DDX19A LEMD3 LOC100996437 XPNPEP1 VPS11 CKS1B CDADC1 GPI IGFL2-AS1 CMC2 TIMELESS PTDSS1 TTC31 TK1 KRT7 DCAF16 UBQLN1-AS1 TP53BP1 PARD6A FRYL GTF2H3 KIF9 ENSG00000180385 CXCL2
ENSG00000268230 PRPF38B MFSD1 TMEM140 NUFIP1 SEPTIN8 TMEM160 DDR1 RHOBTB3 TENT5C EIF2AK4 THRAP3 GOLPH3 COX10 FOS ABHD17C PPP6C DYNLL1 PDE4A SAP30BP AL118558.3 MEST C11orf65 SLC25A45 ENSG00000254732
TMA16 AC023302.1 SNHG12 AC009133.2 PRRT1 SMARCAD1 TMEM102 WFDC21P ASB16-AS1 ENSG00000280671 SNF8 ZNF587B BLOC1S5 LINC02166 SMPD4 ZNF501 SLC35B1 PLAG1 SETDB1 SNORD118 SNHG3 KDM4D NAPB BTF3L4 TDRKH-AS1
ANKRD34A PUM1 CDCA3 BRMS1 NDUFA5 PRKAR1A SNORA16A COX14 OXSR1 ENSG00000100101 NOP9 MDH1 DNAJC1 STT3B SEPTIN9 CWC22 AP001107.3 C16orf95 AK9 SLC60A2 MAP3K7 CENPK MRPS30-DT MRPS34 ALG9
DAGLA PSMC2 PARP12 ENSG00000279086 MAPK7 FAM168A C2CD4A UIMC1 ELP2 NDUFA7 AC100778.3 LINC01275 PMF1 CYCS NEK9 MTBP SOX6 NAPEPLD ENSG00000269755 GPATCH2 GCDH PARD3B CUL3 RN7SL2 MMACHC
DUT POLI GALM FXYD3 ADAT1 TMEM203 MAP3K13 PRMT7 ZNF892 ZNF689 PNPT1 NIT1 ENSG00000269590 KCTD5 SLC16A5 MED4 ATAD3B STAT6 RNU1-1 JAGN1 SRSF3 FAM229B C6orf89 JMJD8 TMEM161B
GFOD2 CLRN3 DUS2 ENSG00000228288 MICOS10-DT DTD1 ATF6-DT FBXO9 COPS2 LOC124900275 ZMAT2 SPRYD3 FAM174A PGRMC2 NANP KNTC1 ADNP NSMCE3 FOXJ1 CFDP1 AC242426.2 PPP1R12C RBM5 PLEKHB2 ITPR1-DT
RNF10 CA13 KPNB1 AC006238.1 TTC23L-AS1 ENSG00000256100 CLIC1 FAM227B ZNF860 H4C2 RPS27A TIMM29 CCNK ZBTB5 TMEM216 MBLAC1 TMEM107 NDUFAF1 TBC1D19 ENSG00000258465 DCAF15 PCNX3 UVSSA ENSG00000248101 ENSG00000176700
AC025766.1 MIR3928 USP54 CIRBP CYC1 AAK1 GTF2A2 SDAD1P1 ENSG00000257512 PTPN11 STAU1 ENSG00000268400 UCHL5 SH3BGR OST4 BRPF1 ATP5MG DHRS4-AS1 RPL35A RTF1 ZNF3 ENSG00000271714 PHF14 NUDT5 ENSG00000260806
AKAP11 RALGAPB LOC101929566 CCDC34 SYNRG RPL26L1-AS1 AP000365.1 IQGAP2 MORN5 TBC1D16 ENSG00000119812 UBB SF3B3 C16orf95-DT MAN2A1 KHSRP ENSG00000255254 NAA50 PLXNB1 SLC35H1 ENSG00000280265 IFT122 EIF3E CHRNB1 ENSG00000163156
IL1R2 ENSG00000282278 INTS6-AS1 EMC3 ILF3-DT PPIL4 ENSG00000237054 SUN2 THAP9-AS1 ENSG00000272772 BHLHE40 NCSTN ARHGAP11B-DT LINC01342 LINC01635 MRRF RETREG1 NELFE RPS17P6 ADAP1 FZR1 CHCHD3 ENSG00000261067 PCBP1-AS1 ANKIB1
UNK BOD1L1 GNL3 CCP110 OLA1 SLC27A5 MIR3188 INKA2 OVCA2 PSMA1 LCMT1 HYAL2 CLEC16A DHX57 EPRS1 KLRG1 TAB1 RPL7A MTO1 BCL2L13 DNAJC16 RBM18 PDE4D DCLRE1A TMED7
AP1G2 GTPBP8 DPY19L4 UBR4 NABP2 MRPL51 SNORD18A ENSG00000244560 PDCD11 ALKBH4 DCTN1 RBM45 S100A2 PCNP AFDN RIC8B RGL1 XPNPEP3 CCT6B WDR5B-DT UCKL1 GLRX RDH14 CPEB4 AL365436.2
NME1 ZKSCAN5 LRWD1 CAPN15 ENSG00000272617 STMN3 ZEB1 ENSG00000224311 COX6B1 SGMS2 BAD TPM1 B9D1 CSTPP1 SLC38A1 ENSG00000266824 LOC101928053 GATA2 ARID1B ENSG00000250770 CFAP95 MRPS28 COXFA4 HSD17B4 CZIB
TOMM7 LRRC46 ALS2 PADI4 HNRNPH2 RUVBL2 PPOX CCDC159 DRG2 MAML1 TPI1P2 PER1 UBXN1 LENG8 RAB3C TM4SF20 BRPF3 EID1 MOK ENSG00000227036 ENSG00000164053 NFKBIB ZFAND6 AP1AR ENSG00000233806
HCFC1R1 ENSG00000260927 SREK1 GFI1B MAX ENSG00000234494 SREK1IP1 TNFAIP1 SLC25A4 SUGP1 EZH1 APH1A PSMD13 RPS6KB2 DNAH11 EPS8 DIAPH3 DSTYK ENSG00000279029 ENSG00000283549 SLC25A14 CCDC150 BRK1 NCOR2 TOR1AIP2
ITGB5 AC011445.2 PLRG1 SEMA5A ENSG00000257433 PSMC1 PPIA RGS5 INTS4 PMF1-BGLAP BFSP1 ETFRF1 RNU6-92P ERMARD DHDDS C7orf25 ARF4 CROCCP2 UHMK1 RPS13 MIS12 KIFBP AC010319.3 ENSG00000242337 UBAP2
AL358933.1 AZIN2 CFAP65 PEX3 NCBP2AS2 GALT DDX11 DNAJC18 SDAD1 RNF8 MALAT1 LAMA3 C22orf39 SLC25A25 MBTD1 PPFIBP2 CPAP WWP2 AC005523.1 ACAD8 PABPC1 RN7SL346P PELP1 EFCAB13 TRIM38
RBAK CFAP58 SOD2 CDC123 CSNK2A1 DNAJB11 KAT14 PRR13 CARS1 MCM3AP XAB2 OS9 OXA1L BRAT1 ENSG00000271741 TIMM22 ZNF232-AS1 ALOX12B MLEC PFAS ZBTB45 BISPR ENSG00000256861 SEL1L ENSG00000272822
ANKRD55-AS1 C9orf43 PIGO-AS1 VGLL4 ZNF217 UBE2M NCBP1 MECOM EIF2AK3-DT FBXW9 NUBP1 ENSG00000273654 MICU1 FBXO38 GTF2E2 TM2D1 IVD LINC00365 ANKFY1 ATP1A1-AS1 STRADB NSUN6 SCARB2 RRN3P1 HIPK1
AC019254.1 TBCK PSMA3-AS1 MTAP GALC AHI1-DT PLK4 ARK2N LDHB TSPYL4 TLCD1 TRAF4 TMCO1 WDR31 TSFM PYROXD1 PKIG HPGD H2AC12 PACRGL SCAP GTF2I MIR6853 MRPL11 TMEM183A
HS2ST1 SLC9A1 ING3 JTB-DT ASB7 CDK4 NPM1 AC015912.1 AMZ2 DNM2 MKS1 NIFK-AS1 CSTF3 BOD1 WDR7 H2AC13 CSNK1G2 ENSG00000253603 KIAA0753 GPA33 DRC2 SUMF2 ANKHD1-DT CFAP53 CDIPT
ZBTB26 MATCAP2 CREBL2 LINC00687 DSN1 C2orf42 GPR160 ANXA4 L3HYPDH SMAD7 ZBED8L EMSY C9orf78 SIGMAR1 PTK6 NEDD8 ZNF8-DT TBC1D22A TMEM70 PTMA FBXO48 PFDN1 SELENOK GDPGP1 ATG14
ENC1 ENSG00000179362 RBM33-DT PGLS TSNAX KRT8 KMT5C APBA3 SP1 PTRHD1 HSP90B1 NDUFS2 ENSG00000268858 NOM1 FAM174A-DT SETD9 PRR15 ANKRD42-DT TMEM109 MVK NUBP2 C10orf95-AS1 TTC12 MED6 SNORD30
NCAPG ZNF169 IFT70A PIDD1 ENSG00000261459 ETS2 ENSG00000223546 POT1 STARD10 LOC105370103 VMP1 ACIN1 STRAP BCAT2 ENSG00000260735 NRP1 TNFRSF10D CBX1 RNU4ATAC CENPP LDLR TNIK CFAP96 IFT172 AL137802.2
RPL21 SUPT7L ARL3 UBL7-DT ELMO2 ENSG00000269921 CCDC192 ELMOD2 ZFYVE16 CHMP4A TMTC3 ARB2A NFKB1 LCLAT1 WDR3 MFN2 ZBED3-AS1 SNHG8 HTD2 PTPRG PASK IFT46 WARS2-AS1 RRM2B BMS1P4
TMPOP2 TPD52 ENSG00000261553 ADD3 AARSD1 NHP2 REXO1 SHARPIN TNPO3 ENSG00000260729 KIF18A STPG4 PATL1 NDEL1 ATP5F1A RPL17-C18orf32 MIR4453HG ZNF227 JUP NACA BDKRB2 HSD17B6 POLR3D LIX1L-AS1 TSLIG3B
ZCCHC14 ZNF394 TBC1D31 USP14 NPRL3 ENSG00000257155 UQCR10 MIR2113HG MTFMT RAD9A MCM3 MRPL49 LTA4H ATG101 PELP1-DT USP53 ANKHD1-EIF4EBP3 GSTA4 PQBP1 ARF5 LIN37 ZNF37A METTL2B COX8A UTP18
GAR1 LNC-LBCS SLC25A3 TOGARAM1 ZNRF2 CHD4 ACY1 ENO3 GTF3C6 MGAM2 ARHGAP1 USE1 RAB1A PTPN2 PDAP1 FANCI VPS39 ZNF395 OSGEPL1-AS1 PIK3C2B TTC8 ARPC5L MARCHF6-DT LOC124904332 LPIN2
SPATA17 AL138762.1 VPS53 DCTN2 PPIH DYNLT1 ANAPC15 BACC1 FAM47E-STBD1 EEF1A1P23 MSX2 PAIP2 EEF1AKMT1 CFAP58-DT POLD2 ANLN ENSG00000151327 ENSG00000233730 MYL11 CCS NUSAP1 LINC02747 ACSM3 MTERF1 ARHGAP11A
ZBED11 AHCTF1 WDR83OS RAB11FIP2 LNP1 ANKRD42 DGAT2-DT ENSG00000279407 CHTOP MRPS30 MTTP SLC30A6-DT AKAP8L DDX51 SMIM2-AS1 MAP2K6 FAM120B CDCA5 AP003068.1 ENSG00000237021 MPZL3 PCSK5 ENSG00000240790 TM9SF2 PTCD1
BTBD3 MRPL13 ENSG00000217643 ACAD10 IRAG1-AS1 SPRED1 DTYMK C9orf72 GEMIN2 TEX9 SARM1 RC3H2 SPNS1 CCDC28A-AS1 PSMG3 DPH5-DT PSME3IP1 HINFP FMN1 CFL1P1 ERICH6-AS1 AC034102.3 GOPC C2orf76 POLQ
REXO2 FKBP2 C12orf76 PAIP2B PIGU RPRD2 PPP1R12B LINC02983 RPL12 RPUSD2 SUV39H2 FOXRED1 ENSG00000255439 MRPL44 CENPBD1P NPAS1 RBM14-RBM4 ZNF266 BRIX1 ZSCAN26 AC080013.5 RPL26L1 PFDN5 TUT7 CDC26
DBF4 CXXC1 SELENOW LINC00910 KRT80 WDR33 UBC SNORA24 ZNF277 PYURF RRN3 EME1 POR IFT56 SART1 NUDC ZNF200 ZNF337-AS1 RNH1 POLR3A SAMD12 ENSG00000105793 BPGM NCAPH FERMT2
TLE3 PHLPP2 RPS29 SECISBP2L ENSG00000256646 NXN VPS54 ZSCAN22 WDR11 ELOB MTERF3 INTU LINS1 PPP4R3B RPS21 MYLIP TM7SF2 THAP1 ASNS PAFAH2 ENY2 NPHP1 TRAF3IP2-AS1 ENSG00000259164 TRIB3
NR3C2 ENSG00000245281 SWT1 SRSF5 ZNF263 RPL37A-DT NF2 RBM8A NOP2 TLN2 GAB1 GDF9 PDCD10 HOXA13 NME1-NME2 SPCS3 TICRR GART FDPS ENSG00000266904 ACTR3C DTL CLN3 AP001267.1 ZNF580
CAPG BUB1B ATF7-NPFF HJURP ZNF691 TMEM218 MANBA ARHGDIG ARID3B JUN TMEM259 PUF60 HOXB6 USP30 NR6A1 KLHDC9 EIF4A1 DERL2 AMBRA1 SNORD48 JTB B3GALT9 CACUL1 ZNF837 COQ6
NXPE1 GTF2F2 ENSG00000166848 C19orf44 ZNF740 SELENOH TAT-AS1 SH2D2A SPATA24 ZNF354B DNAJA3 YKT6 SMAGP ENSG00000245750 ENSG00000279257 RPE PLD1 RNF181 GNL1 ZNF354A FIP1L1 TRIM15 NUPR1 ENSG00000255292 CREB1
AL121759.2 AMN1 MUS81 SNRPF-DT DCTN5 SYT12 C11orf58 MRM3 TADA2A MAP4 SEC23IP EIF3H TBC1D22B LINC01619 DLAT DNAJC9-AS1 EIF3J-DT SLF2 ZFHX3-AS1 UFD1-AS1 H2BC15 GNG5 ENOX2 IFT20 BET1L
CNOT6 RIMKLB AP1S1 MIPEPP3 ENSG00000260519 RNF139-DT MRPL4 CXCL8 RNU7-27P RCN2 ACYP2 HSP90AB1 PLSCR4 AQR NAPA RECQL5 SMIM30 AC013565.3 NHLRC2 CFAP263 LDHA MBP UTP25 ADM KIF20A
TSLIG3C BRWD3 MAPK6-DT ZBTB6 ASF1A CFAP20 ENSG00000133961 NDC1 PCSK9 ENSG00000245694 FBXO33 LZTR1 MTMR11 TLN1 SUPT4H1 STAG3L5P SCUBE1-AS1 SNRPF THADA ATP2B4 MFN1 C1orf185 DNAJC28 ENSG00000255139 TJP2
RGMB KIF15 ANKRD13C-DT NRSN2 PARS2 ENSG00000116957 ENSG00000267322 MIR6781 THOP1 CLTA ARMH3 SLC7A6OS LRBA ENSG00000228144 AC115618.1 MRPL55 ZNF674-AS1 LBHD1 ELFN1-AS1 KCTD13 VILL RAB25 PDE8A YARS2 NAF1
ERI1 IFT22 CYP39A1 CFAP61 SGO2 EED COA6-AS1 LAMB3 GTF2F1 ABHD14B DDX59 RPS27 NUP85 INTS9 ENSG00000228175 ARID1A CSNK1G3 ENSG00000252211 GABARAPL2 EFCAB12 RPA3 ZNF23 LEMD2 NCBP2 POLG-DT
ZNF337 SAP30-DT MBD5 CIAO2A SPSB3 SIPA1L3 VTA1 PDE9A LARS1 PPM1K-DT HMGB1 CLPTM1L TRIM33 SF3A3 EFHC1 AL031665.2 RUVBL1 FAHD2A SLC25A40 PPRC1 AL691403.2 AC003991.1 ANKRD37 ACAD11 AC010504.1
PIH1D2 FRMD4B RPL7 RNU4-1 ALKBH6 CFAP52 SLC25A12 ZC2HC1C ENSG00000249085 ZNF562 SNX10-AS1 MANBAL RAET1K KRR1 STXBP1 PPIG R3HDM1 ENSG00000279259 GRWD1 UQCR11 TRIT1 ENSG00000272741 INTS2 THAP7 ZNF213-AS1
SNORD16 ANKRD17-DT ESF1 ZNF17 ZNF407-AS1 DGAT2 MYL6 MTX1 IFRD1 COX7A2L PGLS-DT HAUS6 TTC23L KCTD10 DHX16 PPM1K AVPI1 ALAS1 POLR3F CHMP3 PTK2B LMLN PPP2R1A UMAD1 PPP6R1
PRKRIP1 DNAJC14 PIGG TSC22D4 AGBL3 BUD31 FAM219A BBIP1 PMS2P3 SNORD54 C5orf22 ENSG00000206145 TMBIM4 PPARA PRPF6 MINDY1 RAP2A KIF14 PTOV1 NEURL2 KLHDC4 H2BC13 ENSG00000174840 THAP2 TMEM11
ENSG00000257052 BSN FZD9 MSANTD4 ENSG00000259867 TPRKB GTF3C5 SCARNA17 SRRM1 THOC6 KLHL28 ARL13B HEBP2 NDUFAF3 AF213884.3 SLC39A9 ATP5PB ENSG00000267422 RALGAPA1 WDR43 ENSG00000245904 ARAP1 SPATA1 FBXW2 DDHD2
PCID2 NDUFS4 TCF19 IFT74 ENSG00000214347 LAMTOR2 CNBD2 CENPT ZNF2 AP2A1 MAMSTR RUNDC3B MGME1 MITF PPIL2 MICU2 LOC93429 ZNF799 POLR2K TMOD3 ENSG00000203441 CSNK1A1 PEF1 MRPS22 SNHG15
SDSL NR5A2 TMCC3 RND3 ENSG00000245910 NPC1 H4C5 VPS41 DNAAF4 MORN1 PURB ENSG00000263884 PDCD6 ZNF776 PEX26 ZNF500 EXOC8 NOX1 HNRNPA0 ZBTB22 ACACA SLC15A4 MARS1 ATP5F1B HDGF
MRTFA PPP1R3F ZKSCAN3 C19orf48P ENSG00000262001 MAGOHB ENSG00000274322 HAUS2 RPIA TINF2 VTI1B PPM1G MRPL27 PPP3CB PBX4 EPM2AIP1 FAF2 YIPF2 TSC2 FBXL17 RPSAP31 BCL2L14 UBL7 CCN5 WDPCP
ZNF805 R3HDML-AS1 BMS1 AC120024.1 VPS26B DCAF13 H2AC11 ZNF18 IFT81 ELOC ZNF57 ACAP2 PIK3R3 NOL10 RNASEK-C17orf49 ALKBH3 FDXR TMUB2 RPS9 ENSG00000280161 DNAH2 MSL1 CENPF CAPN7 COPA
HDGFL2 STAT2 ZNF311 CAND1 ARID4A ZNF225-AS1 HIBCH UQCRC2 RPAP3 RAB11B-AS1 COASY HMOX2 RPL35 ENSG00000256950 SMG7-AS1 ZNF384 AC092171.4 ZSCAN16-AS1 ENSG00000261832 MRPL24 SLC29A2 GEMIN6 DENR MGST2 ATXN7L3B
OPA1 EIF2S1 ENSG00000271361 E4F1 SPATS2L LRP2BP KDM7A RPN2 RPL6 VAC14 SPCS2 MPHOSPH9 OLMALINC WNK1 TFIP11-DT ZNF747 KRIT1 H3C6 ERCC1 AC010271.2 DPH6-DT ICA1L WDR83 VRK2 ZNF292
RBM47 SCAF11 NET1 TIMM8B GOLGA7 LOC107984643 PTPN13 DNAJC2 ARHGAP26 EIF3L AC145285.3 TSACC MICOS13 PEX11B RPGRIP1L C3orf38 NUDT13 HCP5 C1orf226 RPL7L1P8 RXRB SCLY VMAC EXOSC2 BAZ2A
RBM34 KIAA0586 AKIRIN2 TMEM263-DT LINC-PINT ARMC1 GARNL3 ABI1 CCDC9B MINPP1 RAB11A EHF SFXN2 EFCAB6 MCAT SMIM10L1 ENSG00000257951 RBKS VMA12 ENSG00000272869 ATP10B IGF2BP3 LMO7 BLOC1S1 ENSG00000223508
IP6K2 RPL23A FIS1 SMARCC1 ENSG00000188002 DYNLT2 BNIP3L EXOSC1 PRRG2 THAP7-AS1 ENSG00000255513 SAP30BP-AS1 CEP57L1 FBXO36 AL451042.1 RTF2 MAPK14 COX7B ZNF573 TRMT1L NATD1 SNRPG RPLP2 ZUP1 OSBPL10
ALG14 RNU4-2 LRRC56 AC011498.1 LTN1 SGTA MKKS WIPF2 USF3 OTULIN-DT TOPBP1 ELMOD3 S100A11 TMEM232 ILF2 GPR137 HEXIM1 OAZ3 AC010761.2 NHEJ1 CCT3 RAF1 ELP3 PRPF3 ENSG00000258474
WDR75 DNTTIP2 CCDC174 SELENOP ZFP90 LENG1 DCTN3 RNASEK HMGN2 AC245052.1 MED29 CCDC6 POLR3B C10orf88 PPIC DNTTIP1 TMEM38B METRNL BTBD10 USP34 NUP42 RNF186-AS1 SERTAD1 AC016831.1 TRAF6
RALY TMEM109-DT ZNF721 TXNDC9 SOCS1 POFUT2 EVI5L ALDOA ERAL1 UBE4A SLC35B4 AC005828.4 SKP1 COG4 C17orf100 GRK3 SNX16 TMEM179B C19orf53 LZTFL1 FEZ2 BRI3 GABPA ENSG00000258674 LOC105372480
SSTR5 MFSD12 HEG1 ZFAND2A-DT RNF185 TMBIM6 ZNF674 AL353708.1 SRPRA AAAS PKM ENTR1 ZFPL1 ZZZ3 ZSCAN9 NFIA SNORA78 FAM117B FNDC3A TTI2 BEST1 CGN TAOK1 SLC25A42 ENSG00000259467
RAB8B PHOSPHO2 DCUN1D5 GFM1 ERP44 NRDE2 AC007029.1 FKTN-AS1 DALRD3 HOXA-AS3 TBC1D12 FOXD1 EIF2B3 NR2F1-AS1 ENSG00000272172 CEP41 ATG16L1 ZNF609 SLC25A27 ZFYVE19 ENSG00000257379 CSRNP2 TAOK3 TTLL1 SKIC2
GLCE NDUFC1 PRKCE ENSG00000258691 ERVK3-1 BPNT1 RFC4 UBXN8 RPL13A COQ2 FHL1P1 WDR81 OTUB1 AL357033.3 ENSG00000255198 KCTD7 SNORD58B DBI SCUBE2 MAPKAP1 PRLR ATG9A FRAT1 SPEF2 PANK4
SLMAP BTG1 BRMS1L CWF19L2 ATE1 ENSG00000237945 ADAT3 CAMK2D DNAAF11 CTNNA1 MORC2 CEP112 CKMT2-AS1 GOLGB1 ENSG00000256073 MIER1 CENPW GRK4 ENSG00000186301 TMEM116 LINC00667 SPRTN FBXL5 TMBIM1 CTSB
IGFL4 SLC25A51 PMPCB PLEKHA8 ENSG00000158169 ANKRD17 KAT6B SKIDA1 SLC26A2 SLC36A4 ENSG00000273154 ADSS2 ADAT2 DGAT1 DSG1-AS1 CRTC2 ZFHX3 SPTLC1 RPL32P27 HMG20A PJA2 RNF187 TLE4 MIR5687 SCAMP2
AP000769.2 TFF2 LURAP1L-AS1 AIMP1 ADCY7 HMCES DYRK3-AS1 TMEM217 SLC9A3-OT1 UQCC4 CPD ARHGEF28 ZNF37BP DBNL CFAP99 AC087239.1 MTHFD2L INTS1 RNU5A-1 AP005137.2 EPG5 PTBP1 ACOT8 METTL25 NBR2
USP28 MED22 CLTC BLTP1 ABCC13 MXD1 VARS2 RBM22 TIMM9 SOX2-OT RBBP8 COX6C PSMD7 FSIP1 PBRM1 NIP7 NXPE4 PCNX4 COMMD6 HOXB3 RN7SL832P ULBP3 THBS3-AS1 ENSG00000248275 ARF3
CMTR2 ENSG00000214999 PRDM1 AC132872.1 MTF2 RO60 SLC35A4 GLI1 FKBP9 WDR89 RN7SKP114 DHX40 GFUS RINT1 ORC4 PIK3R4 ATP6V0D1-DT CDKL3 NDUFB2 CITED2 NSMCE1-DT POLR2J4 LINC01278 ZNF106 TAF13
ENSG00000251298 LINC01559 LYSMD1 ERH TSHZ1 JPT1 MED24 STX12 WBP11 ZNF585B POLR1B ENSG00000259641 WDHD1 SNORD15A C6orf132 SART3 GTF2B MAD2L1BP SCAF1 ARPC5 XRRA1 MIB2 HOXB4 OTULIN ZNF425
PGM2L1 SLC25A16 MAML3 PPP1R8 ENSG00000251131 EMG1-1 U2AF2 CYTH2 SESN2 FAM47E DRC3 SYNE2 ENSG00000264187 APMAP LBX2 ENSG00000259943 MIR3143 PRMT6 ENSG00000228274 AC027307.1 OSCAR ECH1 ENSG00000253552 SLC25A53 RPL17
PSME2P3 DDX25 WDR24 SRI ZSWIM1 RPL41 ENSG00000229155 FTO NCOA3 CYTIP LOC127814295 SPAG9 TMEM115 ACKR2 LRRC23 H3-3B NKIRAS1 KLHL18 ASRGL1 SDHAF3 ME1 APOOL ZNF561-AS1 CYP51A1 SERBP1
MIS18BP1 LINC03057 MIDEAS ZMPSTE24 SLC36A1 LINC00339 ENSG00000235354 ORC6 SWI5 C1orf74 CNIH2 PSMA2 GRK3-AS1 NCOA5 ENSG00000253618 CNPY2 LINC01910 TAF1A-AS1 RBBP5 IRF2BPL RTEL1 ADPGK ARHGEF1 PHLPP1 TIAL1
ENSG00000213594 KMT5A RPS2 NOSTRIN AC008443.4 C15orf40 NUP43 ENSG00000213904 FAU SLC6A6 AC025287.2 NEMP1 MPV17L2 GTF3C2-AS2 VDAC3 THBS3 HARS1 VIPAS39 FUS MRPS18B MICOS10 SNORD13 PPP1R10 EIF3M POLG
DDX19B SCARNA13 GSTZ1 CCDC157 RANGAP1 MCM8 NDUFA9 DBR1 GIPC2 ZNF510 AC010761.6 ARFIP1 RANBP6 GALK2 PPP1R15A COPS7A PHF23 DDX56 STX18 NMNAT1 RPH3AL SYTL5 ZBTB40 CHMP1A GRHL2-DT
TIGD7 MRPL37 SH3BGRL3 IPO4 ENSG00000215878 GANC

Factor: ETV7 (ETS variant transcription factor 7)
